positive regulation of chromatin organization
Bos taurus, Gene Ontology annotations

Any process that activates or increases the frequency, rate or extent of chromatin organization.

Identifier: GO:1905269
Synonyms: positive regulation of chromatin organisation; positive regulation of establishment or maintenance of chromatin architecture; up regulation of chromatin organisation; up regulation of chromatin organization; up regulation of establishment or maintenance of chromatin architecture; up-regulation of chromatin organisation
Parent terms: is a regulation of chromatin organization; is a positive regulation of chromosome organization
Regulates: positively regulates chromatin organization
Child terms with annotated genes: positive regulation of heterochromatin organization (1)
Aspect: biological process
Evidence codes: IEA electronic annotation

Genes annotated directly (1):
- TAL1 (TAL bHLH transcription factor 1, erythroid differentiation factor): involved in, IEA

Further genes annotated to more specific terms (1):
TPR
